Organism: Mus musculus
Source: miEAA, miRTarBase mature

microRNAs (4):
- mmu-miR-3968
- mmu-miR-188-5p
- mmu-miR-694
- mmu-miR-448-5p

microRNA set: Akr1c14
